Organism: Xenopus tropicalis
Source: Xenbase phenotype annotations

Genes whose perturbation gives this phenotype (2):
- skida1 (SKI/DACH domain containing 1): morpholino injection PMID:17112317
- hspb1 (heat shock protein family B (small) member 1): morpholino injection PMID:32420594

Phenotype: abnormal development of eye
An abnormal development of the eye.
Identifier: XPO:0131897
